Organism: Danio rerio
Source: ZFIN single-gene phenotypes, by affected structure or process
Aspect: biological process

Genes whose perturbation gives this phenotype (2):
- efnb1 (ephrin B1): (decreased occurrence) zf106Tg + MO2-efnb1 + MO3-efnb1 ZDB-PUB-161110-11; (process quality) efnb1<nim26/nim26> ZDB-PUB-161110-11
- ephb3b (eph receptor B3b): (decreased occurrence) zf106Tg + MO1-ephb3b + MO2-ephb3b ZDB-PUB-161110-11

Phenotype: hepatocyte cell migration
The orderly movement of a hepatocyte during the development of the liver. Hepatocytes emerge from the hepatic epithelium, populating the septum transversum and lateral mesenchymal areas of the hepatic lobes.
Identifier: GO:0002194
Parent terms: is a cell migration
